GO term: mannosyl-oligosaccharide 1,6-alpha-mannosidase activity
Species: Gallus gallus
Database: Gene Ontology annotations
Description: Catalysis of the hydrolysis of the alpha-(1->6) bonds of alpha-D-mannose residues in mannosyl-oligosaccharide.
Identifier: GO:0052767
Synonyms: 1,6-alpha-mannosyl-oligosaccharide alpha-D-mannohydrolase activity; alpha-1,6-mannosyl-oligosaccharide alpha-D-mannohydrolase activity
Parent terms: is a mannosyl-oligosaccharide mannosidase activity
Aspect: molecular function
Evidence codes: IEA electronic annotation

Genes annotated directly (1):
- MAN2B2 (mannosidase alpha class 2B member 2): enables, IEA
